Organism: Dictyostelium discoideum
Source: Gene Ontology annotations
Aspect: molecular function
Evidence codes: IEA electronic annotation

Genes annotated directly (1):
- DDB_G0276281 (hypothetical protein): enables, IEA

GO term: coenzyme A diphosphatase activity
Catalysis of the reaction: an acyl-coenzyme A or its derivatives + H2O = adenosine 3',5'-bisphosphate + an acyl-4'-phosphopantetheine + 2 H+. This reaction can also use coenzyme A as a substrate.
Identifier: GO:0010945
Parent terms: is a pyrophosphatase activity
